Kinase: ZAP70 (zeta chain of T cell receptor associated protein kinase 70)
Species: Homo sapiens
Database: KEA3, The Kinase Library library
Content: substrates predicted from peptide-array kinase motifs

Predicted substrates (73):
- ABCC2 (ATP binding cassette subfamily C member 2)
- ABLIM3 (actin binding LIM protein family member 3)
- AHNAK (AHNAK nucleoprotein)
- ANTXR1 (ANTXR cell adhesion molecule 1)
- ARAF (A-Raf proto-oncogene, serine/threonine kinase)
- ARAP1 (ArfGAP with RhoGAP domain, ankyrin repeat and PH domain 1)
- ARHGAP35 (Rho GTPase activating protein 35)
- ARHGEF40 (Rho guanine nucleotide exchange factor 40)
- BAIAP2 (BAR/IMD domain containing adaptor protein 2)
- BCAR1 (BCAR1 scaffold protein, Cas family member)
- BLNK (B cell linker)
- BYSL (bystin like)
- CBL (Cbl proto-oncogene)
- CD19 (CD19 molecule)
- CD93 (CD93 molecule)
- DAB1 (DAB adaptor protein 1)
- DBNL (drebrin like)
- DCBLD1 (discoidin, CUB and LCCL domain containing 1)
- DDX41 (DEAD-box helicase 41)
- DMTN (dematin actin binding protein)
- DOK1 (docking protein 1)
- DOK2 (docking protein 2)
- ERBB2 (erb-b2 receptor tyrosine kinase 2)
- ERBB3 (erb-b2 receptor tyrosine kinase 3)
- FCRL3 (Fc receptor like 3)
- GAB1 (GRB2 associated binding protein 1)
- GAB2 (GRB2 associated binding protein 2)
- GCSAM (germinal center associated signaling and motility)
- GIT1 (GIT ArfGAP 1)
- HCLS1 (hematopoietic cell-specific Lyn substrate 1)
- HNRNPR (heterogeneous nuclear ribonucleoprotein R)
- IFNAR2 (interferon alpha and beta receptor subunit 2)
- IL2RB (interleukin 2 receptor subunit beta)
- IL7R (interleukin 7 receptor)
- IRS1 (insulin receptor substrate 1)
- IRS2 (insulin receptor substrate 2)
- IRS4 (insulin receptor substrate 4)
- LAT (linker for activation of T cells)
- LAT2 (linker for activation of T cells family member 2)
- LAX1 (lymphocyte transmembrane adaptor 1)
- LCP2 (lymphocyte cytosolic protein 2)
- LNPEP (leucyl and cystinyl aminopeptidase)
- LPXN (leupaxin)
- LRBA (LPS responsive beige-like anchor protein)
- LRP6 (LDL receptor related protein 6)
- LSR (lipolysis stimulated lipoprotein receptor)
- MDM2 (MDM2 proto-oncogene)
- NEDD9 (neural precursor cell expressed, developmentally down-regulated 9)
- NIPBL (NIPBL cohesin loading factor)
- PAG1 (phosphoprotein membrane anchor with glycosphingolipid microdomains 1)
- PDAP1 (PDGFA associated protein 1)
- PDCD5 (programmed cell death 5)
- PDGFRB (platelet derived growth factor receptor beta)
- PDS5B (PDS5 cohesin associated factor B)
- PEAR1 (platelet endothelial aggregation receptor 1)
- PI4K2A (phosphatidylinositol 4-kinase type 2 alpha)
- PLD1 (phospholipase D1)
- PM20D2 (peptidase M20 domain containing 2)
- PTK2 (protein tyrosine kinase 2)
- SCARF1 (scavenger receptor class F member 1)
- SF3B1 (splicing factor 3b subunit 1)
- SH2D1B (SH2 domain containing 1B)
- SH3BP2 (SH3 domain binding protein 2)
- SKAP1 (src kinase associated phosphoprotein 1)
- SNCA (synuclein alpha)
- SNCB (synuclein beta)
- STAP2 (signal transducing adaptor family member 2)
- TANC2 (tetratricopeptide repeat, ankyrin repeat and coiled-coil containing 2)
- THEMIS2 (thymocyte selection associated family member 2)
- TRIP6 (thyroid hormone receptor interactor 6)
- TRPC6 (transient receptor potential cation channel subfamily C member 6)
- VIPAS39 (VPS33B interacting protein, apical-basolateral polarity regulator, spe-39 homolog)
- WDR70 (WD repeat domain 70)
